Set: retinoic acid metabolic process
Species: Homo sapiens
Database: Harmonizome dataset GO Biological Process Annotations 2015
Description: The chemical reactions and pathways involving retinoic acid, one of the three components that makes up vitamin A. (Gene Ontology, GO_0042573)
Link: http://amigo.geneontology.org/amigo/term/GO:0042573
Set type: biological process

Genes (20):
- ADH7 (alcohol dehydrogenase 7 (class IV), mu or sigma polypeptide)
- ALDH1A2 (aldehyde dehydrogenase 1 family member A2)
- ALDH1A3 (aldehyde dehydrogenase 1 family member A3)
- ALDH8A1 (aldehyde dehydrogenase 8 family member A1)
- BCO2 (beta-carotene oxygenase 2)
- CRABP2 (cellular retinoic acid binding protein 2)
- CYP1A1 (cytochrome P450 family 1 subfamily A member 1)
- CYP26A1 (cytochrome P450 family 26 subfamily A member 1)
- CYP26B1 (cytochrome P450 family 26 subfamily B member 1)
- CYP26C1 (cytochrome P450 family 26 subfamily C member 1)
- DHRS9 (dehydrogenase/reductase 9)
- LRAT (lecithin retinol acyltransferase)
- RDH10 (retinol dehydrogenase 10)
- SCPEP1 (serine carboxypeptidase 1)
- STRA6 (signaling receptor and transporter of retinol STRA6)
- UGT1A1 (UDP glucuronosyltransferase family 1 member A1)
- UGT1A3 (UDP glucuronosyltransferase family 1 member A3)
- UGT1A7 (UDP glucuronosyltransferase family 1 member A7)
- UGT1A8 (UDP glucuronosyltransferase family 1 member A8)
- UGT1A9 (UDP glucuronosyltransferase family 1 member A9)
